Organism: Canis lupus familiaris
Source: Gene Ontology annotations
Aspect: molecular function
Evidence codes: IBA biological aspect of ancestor; IEA electronic annotation

Genes annotated directly (1):
- DNTT: enables, IEA; IBA

GO term: DNA nucleotidylexotransferase activity
Catalysis of the reaction: deoxynucleoside triphosphate + DNA(n) = diphosphate + DNA(n+1); template-independent extension of the 3'-end of a DNA strand by one nucleotide at a time.
Identifier: GO:0003912
Parent terms: is a DNA polymerase activity
